Organism: Homo sapiens
Source: Enrichr library Rummagene signatures
Set type: gene sets mined from supplementary tables of open-access papers
Resource: https://rummagene.com/

Labelled down (1528):
A2M, AARS1, ABCB6, ABCF1, ABCF3, ABITRAM, ABL1, ACAD8, ACAT1, ACAT2, ACE, ACIN1, ACKR4, ACLY, ACOT9, ACTN1, ACTR1B, ACVR2A, ACVRL1, ADAM9, ADAMTS6, ADAP1, ADCY6, ADCY9, ADGRE2,
ADGRE5, ADGRG1, ADH5, ADI1, ADM, ADO, ADPRH, ADRA2C, ADTRP, AGFG2, AGO1, AGPAT4, AK2, AKAP7, AKR1B1, AKR7A2, AKR7A3, AKR7L, AKT1, ALAS1, ALDH7A1, ALDOA, ALKBH1, ALMS1, AMD1,
AMDHD2, AMIGO2, AMPD2, AMZ2, ANKEF1, ANKMY1, ANKRD2, ANKRD27, ANKRD46, ANO10, ANP32B, ANXA7, AP1G2, AP2S1, AP4E1, AP5S1, APEH, APP, APPBP2, AQR, ARFIP2, ARHGAP1, ARHGAP19, ARHGAP44, ARHGEF11,
ARHGEF12, ARHGEF16, ARHGEF17, ARHGEF2, ARHGEF7, ARID3B, ARL4C, ARL6IP4, ARL6IP5, ARMC8, ARNT2, ARPC1B, ARPP19, ASAH1, ASB7, ASB9, ASCC3, ASF1B, ASH2L, ASPM, ASS1, ATF1, ATF5, ATF6, ATG12,
ATG2B, ATMIN, ATOSB, ATP1B1, ATP1B3, ATP2B2, ATP2C1, ATP5F1A, ATP5MC2, ATP5MJ, ATP6V0B, ATP6V1D, ATPAF2, ATRAID, ATRX, ATXN1, AURKA, AURKAIP1, AURKB, AVEN, AXL, B3GALT4, B4GALT3, B4GAT1, B9D2,
BACE2, BAG3, BAHD1, BAIAP3, BARD1, BCAP29, BCAS3, BCL11A, BCL2L13, BCL7B, BCL7C, BDH1, BDH2, BEAN1, BECN1, BEGAIN, BEST1, BEX3, BEX4, BID, BIRC5, BLCAP, BLK, BLMH, BLNK,
BLTP2, BLVRA, BNC2, BOLA1, BPHL, BRD8, BRMS1, BTG3, BUB1, BUB1B, BUD23, BZW2, C1QBP, C1R, C2CD5, C3AR1, C4BPA, C5, CACFD1, CACNG2, CALU, CALY, CAMK2N1, CAMK4, CAMSAP2,
CANT1, CAPN1, CARD14, CARF, CASC3, CASK, CAST, CAT, CAV1, CBR1, CBX3, CCDC181, CCDC186, CCDC28A, CCDC28B, CCDC69, CCDC86, CCDC92, CCL4, CCL4L1, CCL4L2, CCN5, CCNA2, CCNB2, CCND1,
CCNF, CCNI, CCRL2, CD151, CD209, CD300C, CD320, CD3G, CD40, CD52, CD59, CD68, CD7, CD86, CDA, CDADC1, CDC14A, CDC20, CDC23, CDC25A, CDC25B, CDC37L1, CDC42, CDC45, CDC50A,
CDCA3, CDCA4, CDH3, CDK1, CDK10, CDK19, CDK4, CDK7, CDKN1A, CDKN3, CDS2, CEBPB, CEBPD, CEMIP2, CENPC, CENPF, CEP164, CEP250, CEP76, CERT1, CETN3, CHAC1, CHAD, CHEK2, CHERP,
CHIC2, CHMP5, CHPF, CHRD, CIAPIN1, CIB2, CIDEC, CIRBP, CKAP4, CKAP5, CKS1B, CLCN7, CLDN7, CLIC4, CLIP1, CLPX, CLSTN1, CLTB, CLTC, CMA1, CNDP2, CNKSR1, CNN2, CNOT3, COASY,
COG2, COG4, COL1A2, COL4A1, COL4A5, COL8A2, COL9A2, COLQ, COMMD4, COMMD8, COPB2, COPS7A, COPZ2, COQ3, COQ4, CORO1A, CORO1B, COTL1, COX17, COX6B1, COX6C, COX7A1, COX8A, CPA3, CPE,
CPEB3, CPNE3, CPSF1, CPSF6, CPTP, CRABP1, CRABP2, CREB1, CREB3L2, CREG1, CRK, CROCC, CRTAP, CRYZ, CRYZL1, CSAD, CSF1, CSK, CSNK1A1, CSNK1E, CSRP1, CST3, CSTF1, CTBS, CTC1,
CTDSP2, CTNND1, CTSD, CTSL, CTSV, CUL4A, CUTC, CXCL9, CXXC1, CYC1, CYCS, CYP20A1, CYP2D6, CYP2D7, DAG1, DAPP1, DBF4, DBT, DCK, DCTD, DCUN1D2, DDX31, DDX39A, DDX47, DECR1,
DENND1B, DENND1C, DENND4B, DENND4C, DEPDC5, DERA, DFFA, DHCR7, DHFR, DHFR2, DHRS7, DHX32, DHX40, DIPK1A, DKK3, DLD, DLGAP5, DLX5, DNAJA2, DNAJA3, DNAJB1, DNAJB2, DNAJB6, DNAJB9, DNAJC17,
DNAJC24, DNAJC3, DNAJC4, DNAJC9, DNM1, DNMT1, DNMT3A, DNMT3B, DNTTIP2, DOC2A, DOCK2, DOCK9, DOK5, DPH2, DPP4, DPP6, DRAP1, DSP, DTWD1, DTX3, DUSP11, DUSP26, DYNC2I1, DYNLT3, DYRK1B,
E4F1, EBAG9, EBNA1BP2, EBP, ECH1, ECHDC2, ECM1, ECM2, EDEM1, EDIL3, EDN1, EEF1AKMT3, EFCAB14, EHBP1L1, EIF2D, EIF4B, EIF4EBP1, EIF5, ELAC2, ELAVL1, ELOVL6, ELP5, EMC3, EML1, EML2,
EML3, ENAH, ENOPH1, ENTPD1, EP300, EPB41L2, EPHX2, EPRS1, EPS15L1, ERBB2, ERBB4, ERCC8, ERG28, ERICH1, ERO1A, ERP29, ESRRG, ETFB, ETV5, EXOSC9, EXT1, EXTL2, EZH2, FABP4, FABP5,
FABP5P3, FADD, FAM111A, FAM149B1, FAM20B, FAM32A, FANCA, FANCL, FBLN1, FBXL14, FBXL18, FBXL6, FBXO21, FBXO28, FBXO7, FBXW11, FCHSD2, FCN1, FCN2, FDFT1, FEN1, FGD6, FHIP2B, FHL2, FIBP,
FICD, FILIP1L, FKBP1A, FKBP1C, FKBP2, FKBP3, FKBP4, FLII, FLOT2, FLT1, FN1, FOSL1, FOXJ2, FRMPD1, FUCA1, FUT1, FUT8, FYCO1, FZD2, G3BP1, G3BP2, GAA, GAB1, GABARAPL2, GABRA4,
GABRD, GADD45A, GALE, GCAT, GCH1, GDAP1L1, GDF15, GDPD3, GEMIN6, GET1, GFI1, GFPT1, GFUS, GGA1, GINS2, GJA1, GJA5, GLA, GLB1, GLO1, GLOD4, GLRX, GMNN, GNA11, GNA13,
GNAI2, GNAS, GNB5, GNPDA1, GOLGA1, GOLGA5, GOLT1B, GON4L, GPC1, GPC5, GPI, GPR157, GPR65, GPSM3, GRB10, GRB7, GRN, GRWD1, GTF2A2, GTF2E2, GTF2H1, GTF3C1, GTPBP8, H2BC13, H2BC5,
HADH, HAS2, HBP1, HCK, HCN2, HDAC2, HELZ, HIF1A, HIF3A, HIP1R, HIVEP1, HLA-DQA1, HLA-DQA2, HMG20B, HMGCL, HMGCS1, HMGXB3, HMMR, HMOX1, HOXA10, HOXA4, HPCA, HPF1, HPRT1, HPS6,
HSD17B10, HSD17B11, HSDL2, HSP90AA1, HSP90AA4P, HSPA14, HSPA1A, HSPA4, HSPA8, HSPB1, HSPB8, HSPD1, HSPE1, HTATSF1, IARS2, ICMT, IDH3B, IDH3G, IDS, IER5, IFITM2, IFITM3, IFNAR1, IFRD2, IFT140,
IFT74, IGF2BP2, IGF2R, IGSF9B, IL10, IL11, IL18R1, IL2RG, IL33R, ILK, IMPDH2, INA, INO80B, INPP1, INSIG1, INSM1, INTS12, INTS15, IPO13, IPO9, IQGAP1, IQSEC2, IRF7, ISCU, ISYNA1,
ITGA1, ITGA3, ITGAE, ITGAM, ITGB1, ITGB1BP1, ITGB3BP, ITGB5, ITPKC, ITPR2, JMJD6, JOSD1, JPT1, JUN, JUP, KANK2, KANSL1L, KAT6A, KATNIP, KCNA5, KCNJ2, KCNK3, KCNN3, KCTD13, KCTD15,
KCTD5, KDELR2, KDM3A, KDM4C, KDM7A, KDM8, KDR, KEAP1, KHDRBS2, KIDINS220, KIF11, KIF14, KIF18A, KIF20A, KIF4A, KIF4B, KIFBP, KIN, KIRREL1, KL, KLHDC3, KLHL18, KLHL25, KLK10, KPNA6,
KREMEN2, KRT16, KRT23, KRT33A, KRT76, KRT8, KTN1, KYNU, LAMB2, LAMB3, LAP3, LASP1, LBR, LDHB, LEMD3, LGALS1, LGMN, LIG1, LILRA1, LILRA2, LILRA3, LILRA4, LILRA6, LILRB1, LILRB2,
LILRB5, LIMK2, LINS1, LIPA, LMBRD1, LMNB1, LMO3, LMOD1, LMTK2, LNPEP, LPGAT1, LRP10, LRPAP1, LRRC1, LRRC32, LRRC41, LRRC49, LRRC59, LRRTM4, LSM1, LSM2, LSM3, LSM5, LSM6, LST1,
LUZP2, LY6G6C, LY6H, LY9, LY96, LYPLA1, MACF1, MAN1B1, MANF, MAP3K11, MAP3K3, MAP3K4, MAP3K7, MAP4K3, MAP7, MAPK9, MAPKAPK2, MAPRE1, MAPRE3, MARCKSL1, MAST3, MAT2A, MBNL1, MBOAT7, MBTPS1,
MCC, MCM10, MCM3, MCM4, MCM5, MCOLN3, MCUR1, MDM2, MDN1, ME2, MEA1, MED12, MED24, MED9, MEIS2, MELK, MEST, METAP1, METTL1, MFAP2, MGAT3, MICAL2, MID2, MIER2, MIF,
MINDY1, MIS18A, MKNK1, MLEC, MLXIP, MME, MMP2, MMP28, MNAT1, MNDA, MNS1, MON2, MOSPD1, MPC2, MPI, MPZL1, MROH7, MRPL12, MRPL17, MRPL19, MRPL23, MRPL28, MRPS16, MRPS2, MRPS27,
MRPS30, MRPS33, MSH3, MSR1, MTA1, MTFR1, MTHFD2, MTREX, MUL1, MVP, MYBL2, MYCBP, MYO10, MYO9B, MYOF, N4BP2L1, NAP1L1, NBEA, NCAN, NCAPG2, NCAPH, NCAPH2, NCOA2, NCOA3, NDC80,
NDUFA3, NDUFB3, NDUFB7, NDUFS8, NECAB3, NECAP1, NECAP2, NEK1, NEK2, NEK4, NENF, NET1, NFE2L2, NFIC, NFKBIA, NFKBIL1, NFU1, NGRN, NHLH2, NID1, NIPSNAP1, NIT1, NLRP2, NLRP7, NMD3,
NMNAT2, NMT1, NNT, NOC2L, NOL8, NOLC1, NOP56, NOSIP, NPC2, NPDC1, NPEPL1, NR0B2, NR2F6, NRAS, NRBP1, NRCAM, NRG1, NRIP1, NRSN2, NSMAF, NT5DC2, NUCB2, NUDCD3, NUP133, NUP160,
NUP205, NUP42, NUP62, NUP62CL, NUP85, NUP88, NUP93, NVL, NXF3, NXT1, OBSL1, OGFOD1, OGFOD2, OLFML2B, OPN3, OR12D1, OR12D2, ORMDL2, OSBPL10, OSTM1, OXA1L, OXSR1, P2RX5, P3H2, P4HA2,
PACC1, PACS2, PAFAH1B1, PAFAH1B3, PAICS, PAK1IP1, PAK4, PALM, PANK3, PAOX, PAPOLG, PAPSS2, PARD6A, PARP1, PARP2, PARP3, PARP6, PARPBP, PBLD, PBXIP1, PCBD1, PCBP1, PCCB, PCDHA9, PCK2,
PCLAF, PCM1, PCMT1, PCNA, PCNX1, PCSK1, PDE3A, PDE4A, PDE6B, PDGFB, PDHX, PDK2, PDLIM4, PDS5A, PEG10, PFKFB2, PFKFB4, PFN1, PGAM1, PGAM4, PGD, PGM1, PGM5, PGRMC1, PHB1,
PHC3, PHF20L1, PHGDH, PHKB, PHKG2, PIAS4, PIDD1, PIGL, PIGT, PIGV, PIK3C3, PIK3CA, PINK1, PIP4K2B, PITRM1, PKD1, PLA2G15, PLA2G4A, PLA2G7, PLA2R1, PLAU, PLD2, PLEKHA5, PLEKHF1, PLEKHH3,
PLEKHM1, PLOD3, PLP2, PLS1, PLSCR4, PLVAP, PMAIP1, PMF1, PMF1-BGLAP, PMM2, PNKP, PNP, PNPO, POLD4, POLE2, POLR2B, POLR2I, POLR2J, POLR2J2, POLR2J3, POLR2K, POLR2L, POP4, POT1, POU2F1,
POU3F2, PPAT, PPIA, PPID, PPIF, PPM1E, PPP1CA, PPP1R10, PPP1R16B, PPP1R37, PPP2R2A, PPP2R3A, PPP2R5E, PRC1, PRCP, PRDX3, PRDX4, PRKACA, PRKAG1, PRKAR2A, PRKCD, PRKCZ, PRKG1, PRMT5, PROCR,
PROSER1, PRPF4, PRSS23, PRUNE1, PSIP1, PSMA7, PSMB10, PSMB8, PSMB9, PSMC1, PSMD2, PSMD3, PSMD4, PSMD7, PSMD9, PSME1, PSME2, PSMG1, PSORS1C2, PTBP1, PTGER3, PTH1R, PTK2, PTPN1, PTPN12,
PTPN21, PTPRA, PTPRF, PTPRH, PTPRK, PTPRN, PTPRU, PUF60, PWP1, PWP2, PXDN, PXMP2, PXN, PYCR1, PYGL, PYHIN1, PYROXD1, QRSL1, RAB11FIP2, RAB38, RAB40C, RAB4B, RABIF, RAD50, RAE1,
RALB, RALYL, RAN, RANBP6, RAP1GAP, RAP2B, RAPGEF3, RAPGEF5, RAPGEFL1, RASA1, RASAL2, RASGRP2, RASSF2, RBM14, RBM14-RBM4, RBM34, RBMS2, RBPJ, RBPMS, RCOR3, REEP5, REL, RELB, RENBP, RFC3,
RFC5, RFNG, RGCC, RGP1, RGS12, RHEB, RHOA, RHOC, RHOF, RIMS3, RIT1, RMDN1, RND3, RNF103, RNF11, RNF122, RNF24, RNH1, RNMT, RNPS1, RPA1, RPA2, RPA3, RPE, RPEL1,
RPIA, RPN1, RPP30, RPP40, RPS16, RPS19, RPS27A, RPS27L, RPS4X, RPS6KA1, RPS6KA5, RPS9, RPUSD2, RRM2, RRP15, RRP1B, RRP9, RTN2, RTRAF, RUVBL1, RXRG, RXYLT1, S100A6, SACM1L, SACS,
SAMD4A, SAMSN1, SAP30BP, SCAND1, SCAPER, SCARB1, SCCPDH, SCP2, SCYL2, SDC1, SDF2, SDHB, SEC62, SEH1L, SEL1L, SELENOT, SENP6, SENP7, SERBP1, SERPINA7, SERPINB5, SESN1, SF3B4, SGCB, SGCE,
SGK1, SH3BP4, SH3TC2, SHB, SHFL, SHMT2, SIAH1, SIM1, SIPA1, SIRT2, SIRT4, SIX2, SKIC2, SKIC8, SKP1, SLAMF1, SLC11A2, SLC15A3, SLC16A10, SLC25A1, SLC25A20, SLC25A28, SLC2A5, SLC2A6, SLC31A2,
SLC35A1, SLC35B1, SLC35E2A, SLC35E2B, SLC37A4, SLC38A1, SLC38A12, SLC47A1, SLC47A2, SLC4A1AP, SLC6A11, SLC6A8, SLC75A1, SLC7A1, SLC7A5, SLC7A6, SLC9A2, SLC9A8, SLC9D1, SLCO1A2, SLCO4A1, SLIRP, SLIT3, SMAD1, SMARCA4,
SMARCAL1, SMARCC1, SMARCD2, SMARCE1, SMC4, SMNDC1, SMPD3, SMPX, SNAP29, SNAP91, SNCG, SNIP1, SNTB1, SNTB2, SNX6, SNX7, SORCS3, SORT1, SOX4, SP1, SP3, SPAG7, SPATS2L, SPINT2, SPON2,
SPR, SPRED2, SPRY1, SPTBN4, SPTLC2, SQSTM1, SRP54, SRPRB, SRPX2, SSBP1, SSR1, ST3GAL1, ST7, ST8SIA3, STAMBP, STK25, STK4, STMN1, STRN4, STUB1, STX4, STXBP1, SUGP1, SULT1A1, SULT1A2,
SULT1A3, SULT1A4, SUPT16H, SUPV3L1, SUSD4, SUV39H1, SUZ12, SYNGR1, SYNPO, SYNRG, SYPL1, TAB2, TACC3, TAF10, TAF11, TAF4B, TAF9B, TAP1, TATDN2, TBP, TBX21, TBX6, TCEA2, TCERG1, TCN2,
TCTA, TEAD3, TECR, TENT4A, TENT5C, TERF2IP, TESK1, TEX10, TFAP2A, TFDP1, TFDP3, TFPI2, TGFB2, TGFB3, TGS1, THADA, THBS1, THBS3, THOC6, THYN1, TIMELESS, TIMM17B, TIMM9, TIMP1, TIPARP,
TIPIN, TKFC, TKT, TLCD3A, TLE1, TLK2, TM2D1, TM6SF1, TM9SF3, TMCO1, TMED10, TMEM109, TMEM11, TMEM158, TMEM177, TMEM231, TMEM33, TMEM35A, TMEM39A, TMEM40, TMEM43, TMEM50A, TMEM53, TMEM70, TMEM80,
TMEM94, TMEM97, TMPO, TMSB10, TMUB2, TMX2, TNFRSF10A, TNFRSF10B, TNFRSF10C, TNFRSF10D, TNFRSF21, TNFRSF25, TNIP1, TNK2, TNNI3, TOMM34, TOMM70, TOP2A, TOPBP1, TOR1A, TP53, TP53BP2, TPD52L2, TPI1, TPM1,
TPM4, TPTEP2-CSNK1E, TRABD, TRAK2, TRAM2, TRAP1, TRAPPC10, TRAPPC3, TRIB1, TRIB3, TRIM25, TRIM26, TRIM28, TRIM31, TRIM45, TRIM46, TRIP11, TRPC1, TRPC6, TRPM1, TRPM2, TSGA10, TSKU, TSPAN1, TSPAN3,
TSPAN31, TSPAN4, TSPAN6, TSPOAP1, TSPYL2, TTBK2, TTC22, TTC28, TTC39A, TTC4, TTK, TTLL1, TTLL4, TTLL5, TTLL7, TUBA1A, TUBB6, TUG1, TUSC2, TWF2, TXLNA, TXNDC9, TXNL4B, TXNRD1, TYMS,
UAP1L1, UBE2A, UBE2C, UBE2G1, UBE2L6, UBE2Z, UBE3B, UBE3C, UBR7, UFM1, UFSP2, UGDH, UMPS, UNC13A, UNC5B, UPF3A, UQCRQ, URGCP, URI1, UROS, USF2, USP22, USP33, USP34, USP6NL,
USP7, USPL1, VAMP1, VAPB, VASH1, VAT1, VDAC1, VDAC2, VEGFA, VIM, VPS13B, VPS28, VPS33B, VRK1, VTI1B, VWA5A, WARS2, WASHC3, WASHC4, WASHC5, WBP1L, WBP4, WDR18, WDR3, WDR43,
WDR46, WDR62, WDR73, WDR77, WDTC1, WFS1, WIPF2, WNT11, WNT4, XBP1, XPO7, YARS2, YBX1, YBX3, YIPF2, YIPF4, YKT6, YME1L1, YPEL5, YRDC, YTHDC2, YWHAH, YWHAZ, YY1AP1, ZBBX,
ZBTB48, ZC2HC1C, ZC3H11A, ZC3H11B, ZDHHC6, ZFP36, ZFTRAF1, ZKSCAN3, ZKSCAN4, ZKSCAN5, ZMAT3, ZMYM3, ZNF124, ZNF136, ZNF146, ZNF219, ZNF239, ZNF333, ZNF395, ZNF451, ZNF512B, ZNF623, ZNF646, ZNF670, ZNF688,
ZNF696, ZNF711, ZWINT

Gene set: PMC9886283-Table1.XLSX-target Module Dn symbol-Unnamed 5
Study: PMC9886283
